Organism: Mus musculus
Source: miEAA, miRTarBase mature

microRNAs (1):
mmu-miR-7b-5p

microRNA set: Clip3
